protein tyrosine kinase collagen receptor activity
Macaca mulatta, Gene Ontology annotations

Combining with collagen and transmitting the signal from one side of the membrane to the other to initiate a change in cell activity by catalysis of the reaction: ATP + a protein-L-tyrosine = ADP + a protein-L-tyrosine phosphate.

Identifier: GO:0038062
Synonyms: collagen RTK activity
Parent terms: is a transmembrane receptor protein tyrosine kinase activity; is a collagen receptor activity
Aspect: molecular function
Evidence codes: IBA biological aspect of ancestor; IEA electronic annotation

Genes annotated directly (2):
- DDR1 (discoidin domain receptor tyrosine kinase 1): enables, IEA; IBA
- DDR2 (discoidin domain receptor tyrosine kinase 2): enables, IEA; IBA
